Stem cells, Retina
Danio rerio, singleCellBase

Subtypes: Retinal stem cells
Papers: Unifying developmental programs for embryonic and postembryonic neurogenesis in the zebrafish retina
Tissue: Retina

Markers, PMID 32467236 (1):
col15a1b
